Life stage: 142 min post first-cleavage Ce
Species: Caenorhabditis elegans
Database: WormBase development annotations
Description: The time period encompassing the 142nd minute post first cleavage at 20 Centigrade with respect to Sulston's lineage tree.
Identifier: WBls:0000253
Parent terms: is a occurrent; is a C. elegans life stage occurring during gastrulation; part of gastrulating embryo Ce

Genes expressed at this stage: WBPaper00040986 (75):
elt-7, sea-1, lin-39, tlp-1, lin-1, nhr-57, B0310.2, his-72, hmg-11, mir-57, ref-1, mml-1, attf-2, pal-1, cdc-5L, alr-1, tbx-38, sma-9, T22C8.3, lir-2, hlh-1, R144.3, aptf-4, glp-1, pes-1,
tbx-11, swsn-7, eef-1A.1, lin-13, ceh-32, cnd-1, nfyb-1, moe-3, cwn-1, ceh-36, sdz-38, ceh-43, end-3, tps-2, F38C2.7, hlh-26, pbrm-1, sup-37, tbx-35, hsp-3, ceh-21, F16B12.6, isw-1, med-2, lsy-27,
hnd-1, fkh-4, sdz-28, unc-130, nhr-25, dve-1, die-1, egl-5, tbx-8, mep-1, pha-4, nhr-2, hmg-1.2, ceh-27, sdc-2, eor-1, gadr-1, ZK185.1, nhr-69, myrf-2, F21D5.9, egl-27, elt-6, skr-8, tbx-37
